# Glucosaminyl (N-acetyl) transferases/xylosyltransferases (GCNT, XYLT)

Organism: Homo sapiens
Source: HGNC gene groups

Members (7):
- GCNT7 (glucosaminyl (N-acetyl) transferase family member 7)
- GCNT4 (glucosaminyl (N-acetyl) transferase 4)
- GCNT3 (glucosaminyl (N-acetyl) transferase 3, mucin type)
- GCNT2 (glucosaminyl (N-acetyl) transferase 2 (I blood group))
- XYLT2 (xylosyltransferase 2)
- XYLT1 (xylosyltransferase 1)
- GCNT1 (glucosaminyl (N-acetyl) transferase 1)

Identifier: HGNC group 441
Parent terms: subgroup of Glycosyltransferases
